Organism: Xenopus tropicalis
Source: Alliance of Genome Resources disease annotations
Evidence codes: IEA electronic annotation

Associated genes (1):
- ddost (dolichyl-diphosphooligosaccharide--protein glycosyltransferase subunit (non-catalytic)): implicated via orthology, IEA based on DDOST (Hsa)

Disease: congenital disorder of glycosylation Ir
A congenital disorder of glycosylation I that is characterized by failure to thrive, developmental delay, hypotonia, strabismus and hepatic dysfunction and has material basis in compound heterozygous mutation in the DDOST gene on chromosome 1p36.
Identifier: DOID:0080569
Synonyms: CDG1R; congenital disorder of glycosylation 1R; congenital disorder of glycosylation type 1R; congenital disorder of glycosylation, type Ir; DDOST-congenital disorder of glycosylation
Parent terms: is a congenital disorder of glycosylation type I; is a autosomal recessive disease
